Organism: Homo sapiens
Source: Enrichr library Rummagene transcription factors
Set type: gene sets mined from supplementary tables of open-access papers
Resource: https://rummagene.com/

Genes (27):
NOTCH3 NIPBL NOTCH1 NF2 NPM1 MYH9 NFKBIA NFE2L2 NRAS NCOR1 NFKBIE NKX2-1 NTRK1 NCOA2 NUP93 NF1 NAV3 NSD2 MYCN NCKAP5 NTRK2 NSD1 NTRK3 NBN MYD88
NCOA3 NT5C2

Gene set: PMC10336256-BLOODA ADV-2022-009521-mmc1.pdf-18-MYCL1 MYCL
Study: PMC10336256
